# ABT-418

Organism: Homo sapiens
Source: Probes & Drugs

Targets (16):
- CHRNA3 (cholinergic receptor nicotinic alpha 3 subunit): biochemical pActivity 7.21
- CHRM3 (cholinergic receptor muscarinic 3): biochemical pActivity 4.35
- CHRNA6 (cholinergic receptor nicotinic alpha 6 subunit): biochemical pActivity 7.28
- CHRNA10 (cholinergic receptor nicotinic alpha 10 subunit): biochemical pActivity 7.28
- CHRM2 (cholinergic receptor muscarinic 2): biochemical pActivity 4.35
- CHRNB3 (cholinergic receptor nicotinic beta 3 subunit): biochemical pActivity 7.28
- CHRNA2 (cholinergic receptor nicotinic alpha 2 subunit): biochemical pActivity 7.28
- CHRM1 (cholinergic receptor muscarinic 1): biochemical pActivity 4.35
- CHRNA9 (cholinergic receptor nicotinic alpha 9 subunit): biochemical pActivity 7.28
- CHRNB2 (cholinergic receptor nicotinic beta 2 subunit): biochemical pActivity 4.97; cellular pActivity 4.97
- CHRNA5 (cholinergic receptor nicotinic alpha 5 subunit): biochemical pActivity 7.28
- CHRM4 (cholinergic receptor muscarinic 4): biochemical pActivity 4.35
- CHRNA4 (cholinergic receptor nicotinic alpha 4 subunit): biochemical pActivity 4.97; cellular pActivity 4.97
- CHRNB4 (cholinergic receptor nicotinic beta 4 subunit): biochemical pActivity 7.28
- CHRNA7 (cholinergic receptor nicotinic alpha 7 subunit): biochemical pActivity 7.28
- CHRM5 (cholinergic receptor muscarinic 5): biochemical pActivity 4.35
